Relations of Homo sapiens C15orf61 in curated interaction databases, through Pathway Commons

C15orf61 interacts with BUB1B (BioGRID) [PMID 36736316]; CTLA4 (BioGRID) [PMID 33961781]; TIPARP (BioGRID) [PMID 35439318]; TNIP2 (BioGRID) [PMID 27609421]; VIPR2 (IntAct/BioGRID) [PMID 28514442].